Gene set: MP_HETEROTAXIA
Species: Mus musculus
Database: MSigDB 2026.2.Mm, Mammalian Phenotype Ontology
Description: abnormal arrangement of organs or parts of the body in relation to each other according to the left-right axis
Exact source: MP:0004133

Members (90):
1700093K21Rik Acvr2b Anks6 Ap1b1 Arl2bp Atmin B9d2 Bicc1 Cc2d2a Ccdc39 Ccdc40 Cep290 Cers1 Cfap45 Cfap53 Cfc1 Ciroz Cited2 Cluap1 Clxn Cplane2 Dand5 Daw1 Dctn5 Dll1
Dnaaf11 Dnaaf2 Dnaaf3 Dnaaf4 Dnaaf5 Dnah11 Dnah5 Dnai1 Dnai2 Dpcd Drc1 Dynll1 Enkur Foxh1 Foxj1 Gas2l2 Gas8 H13 Hhip Ift122 Ift140 Ift25 Ift27 Ift74 Invs
Kif3a Lama5 Lefty1 Lefty2 Lrrc56 Mbd4 Megf8 Mgat1 Mgrn1 Mks1 Mmp21 Mns1 Mosmo Nat8f5 Ndst1 Nek8 Nkx2-5 Nme7 Nodal Odad2 Odad3 Odad4 Pcsk5 Pcsk6 Pierce1
Pitx2 Pkd1l1 Pkd2 Pskh1 Psme4 Rfx3 Rpgrip1l Slit2 Tbc1d32 Tctn2 Tgif1 Tmem67 Zic2 Zic3 Zmynd10
